FDPS (Homo sapiens): relations recorded in MSigDB transcription factor motif sets

FDPS has its expression controlled by KAT2B; MAZ; PCBP1; TCF3; ZEB1.